Organism: Homo sapiens
Source: GenCC gene-disease validity submissions

Genes (1):
- SQSTM1 (sequestosome 1): strong (autosomal dominant, Genomics England PanelApp) PMID:11473345 PMID:12374763; strong (autosomal dominant, Labcorp Genetics (formerly Invitae)) PMID:11992264 PMID:12374763; limited (autosomal dominant, G2P) PMID:11992264 PMID:12374763

Disease: Paget disease of bone 3
Identifier: MONDO:0008176
